vascular stenosis
Mus musculus, Mouse Genome Informatics, Mammalian Phenotype annotations of single-gene genotypes

abnormal narrowing or constriction of the lumen of one or more blood vessels

Identifier: MP:0005412
Parent terms: is a abnormal blood vessel morphology
Child terms with annotated genes: vascular restenosis (2); artery stenosis (40); vein stenosis (19)

Genes whose perturbation gives this phenotype (4):
- Apln (apelin): Apln<tm1Ntak>/Apln<tm1Ntak> PMID:18200044
- Sgcb (sarcoglycan, beta (dystrophin-associated glycoprotein)): Sgcb<tm1Kcam>/Sgcb<tm1Kcam> PMID:10678176
- Psen1 (presenilin 1): Psen1<tm1Hko>/Psen1<tm1Hko> PMID:12834865
- Apoe (apolipoprotein E): Apoe<tm1Unc>/Apoe<tm1Unc> PMID:16051453

Further genes annotated to more specific terms (58):
- Psph (phosphoserine phosphatase)
- Sgcd (sarcoglycan, delta (dystrophin-associated glycoprotein))
- b2b191Clo
- Adm (adrenomedullin)
- Zfpm2 (zinc finger protein, multitype 2)
- 1700067K01Rik (RIKEN cDNA 1700067K01 gene)
- Traf6 (TNF receptor-associated factor 6)
- Atp11a (ATPase, class VI, type 11A)
- Chtop (chromatin target of PRMT1)
- Pcdha9 (protocadherin alpha 9)
- Cited2 (Cbp/p300-interacting transactivator, with Glu/Asp-rich carboxy-terminal domain, 2)
- Actn2 (actinin alpha 2)
- Lox (lysyl oxidase)
- b2b370Clo
- b2b1432Clo
- Cpe (carboxypeptidase E)
- Map2k1 (mitogen-activated protein kinase kinase 1)
- Krit1 (KRIT1, ankyrin repeat containing)
- Setd5 (SET domain containing 5)
- Pth1r (parathyroid hormone 1 receptor)
- Rras (RAS oncogene related)
- Ptgir (prostaglandin I receptor (IP))
- Zmynd11 (zinc finger, MYND domain containing 11)
- Cfap53 (cilia and flagella associated protein 53)
- Rxra (retinoid X receptor alpha)
- Dll1 (delta like canonical Notch ligand 1)
- Xrcc5 (X-ray repair complementing 5)
- Cmip (c-Maf inducing protein)
- Hoxa13 (homeobox A13)
- B9d2 (B9 protein domain 2)
- Efemp2 (epidermal growth factor-containing fibulin-like extracellular matrix protein 2)
- Eln (elastin)
- Cntrl (centriolin)
- Gper1 (G protein-coupled estrogen receptor 1)
- b2b1298Clo
- Cxcr4 (C-X-C motif chemokine receptor 4)
- Hey2 (hairy/enhancer-of-split related with YRPW motif 2)
- Chst11 (carbohydrate sulfotransferase 11)
- Gata5 (GATA binding protein 5)
- Abcc9 (ATP-binding cassette, sub-family C member 9)
- Ccm2 (cerebral cavernous malformation 2)
- Sap130 (Sin3A associated protein 130)
- Nsun2 (NOL1/NOP2/Sun domain family member 2)
- Il1rn (interleukin 1 receptor antagonist)
- Gata4 (GATA binding protein 4)
- Brd2 (bromodomain containing 2)
- Col4a2 (collagen, type IV, alpha 2)
- Sdc2 (syndecan 2)
- b2b3183Clo
- Dll4 (delta like canonical Notch ligand 4)
- Flvcr2 (feline leukemia virus subgroup C cellular receptor 2)
- Pam (peptidylglycine alpha-amidating monooxygenase)
- Slc25a20 (solute carrier family 25 (mitochondrial carnitine/acylcarnitine translocase), member 20)
- D930028M14Rik (RIKEN cDNA D930028M14 gene)
- Adipoq (adiponectin, C1Q and collagen domain containing)
- b2b942Clo
- Trp53bp2 (transformation related protein 53 binding protein 2)
- Dnai1 (dynein axonemal intermediate chain 1)
